Organism: Mus musculus (genes given as human orthologs)
Source: Harmonizome dataset MPO Gene-Phenotype Associations
Set type: phenotype
Association: gene-phenotype associations from phenotyping studies of knockout mice
Measurement: association by various assays depending on phenotype

Genes (23):
ABCA1 CLOCK CYP19A1 DDR2 DRD2 ESR1 FSHR GHR GNRHR INHBA IRS2 KISS1 KISS1R LHB LHCGR LHX9 NCOA3 PRL PRLR SAFB SGPL1 TIPARP VPS54

Gene set: decreased circulating estrogen level
reduction in the blood concentration of any substance that causes development of the female reproductive organs and secondary sexual characteristics (Mammalian Phenotype Ontology, MP_0003371)
Link: http://www.informatics.jax.org/searches/Phat.cgi?id=MP:0003371
